microRNA set: white fat cell differentiation
Species: Homo sapiens
Database: miEAA, miRPathDB GO Biological process mature

microRNAs (7):
- hsa-miR-1-3p
- hsa-miR-133a-3p
- hsa-miR-133b
- hsa-miR-138-5p
- hsa-miR-181a-5p
- hsa-miR-181b-5p
- hsa-miR-181c-5p
